asparagine synthase (glutamine-hydrolyzing) activity
Xenopus laevis, Gene Ontology annotations

Catalysis of the reaction: ATP + L-aspartate + L-glutamine = AMP + diphosphate + L-asparagine + L-glutamate.

Identifier: GO:0004066
Parent terms: is a carbon-nitrogen ligase activity, with glutamine as amido-N-donor
Aspect: molecular function
Evidence codes: IEA electronic annotation

Genes annotated directly (1):
- asns.L (asparagine synthetase (glutamine-hydrolyzing) L homeolog): enables, IEA
